Organism: Mus musculus
Source: PathWhiz, Enrichment Map gene sets
Note: members projected from human orthologs

Genes (28):
Abat, Acaa2, Acad8, Acadm, Acads, Acadsb, Acat1, Aldh2, Aldh6a1, Aox1, Auh, Bcat1, Bckdha, Bckdhb, Dbt, Dld, Echs1, Hibadh, Hibch, Hmgcl, Hmgcs2, Hsd17b10, Ivd, Mccc1, Mccc2,
Oxct1, Pcca, Pccb

Pathway: Isovaleric Acidemia
Identifier: PW000500
